GMEB1
Mus musculus, Enrichr library JASPAR PWM Mouse 2025

Set type: genes with a predicted binding motif of a transcription factor near the promoter
Resource: https://jaspar.elixir.no/

Genes (46):
Abhd11, Acsf3, Adh7, Afg2a, Cbx3, CDK11A, Cdr2l, Ddx42, Defa6, Dpm1, Dsg1a, Eif3d, Gmppb, H2bc13, Hnrnpa2b1, Ift172, Mageb6-ps, Mocs3, Mtr, Naa38, Nrde2, Nudt6, OR14C36, Or8k3, Pqbp1,
PRAMEF7, Prl, Rab10, RBMY1D, Rtn3, Sar1a, Scin, Scn2b, Serinc1, Smchd1, Spag1, SPIN2B, Sppl2a, Srp54a, Sult2a1, Sycp3, Taf7, TGIF2LY, Timm17b, Ube2s, VN1R5
